# PD206966

Organism: Homo sapiens
Source: Probes & Drugs

Targets (5):
- MAOA (monoamine oxidase A): biochemical pActivity 5.96
- PPO1: biochemical pActivity 5.03
- PPO2: biochemical pActivity 5.03
- PPO3: biochemical pActivity 5.03
- PPO4: biochemical pActivity 5.03
